Organism: Homo sapiens
Source: Harmonizome dataset GAD Gene-Disease Associations
Set type: disease
Association: gene-disease associations curated from genetic association studies
Measurement: genetic association by data aggregation from genome-wide association and other genetic association studies

Genes (9):
BCL10, CYP1A2, CYP1B1, CYP3A4, CYP3A5, ERCC2, KITLG, RAI1, RELA

Gene set: testicular cancer
A male reproductive system cancer that is located_in the testicles. (Human Disease Ontology, DOID_2998)
